Transcription factor: ceh-28 (Homeobox protein ceh-28)
Species: Caenorhabditis elegans
Database: UniBind robust binding sites
Method: ChIP-seq peaks with a well-placed motif match, within 500 bases of a transcription start site

Genes with a site, most supported first (2543):
nlp-40, rab-11.1, F53G12.15, F53G12.9, col-45, ptr-11, ztf-3, C53D5.5, W04C9.2, W04C9.6, haf-4, Y65B4BL.11, Y65B4BL.12, eme-1, Y18H1A.11, hasp-2, Y18H1A.4, C54G6.2, Y34D9A.8, npr-23, vps-4, R06A10.5, aps-3, rpl-17, Y48G8AL.17,
Y48G8AL.18, haf-6, Y48G8AL.13, grh-1, K12C11.6, smo-1, spe-15, F47G6.3, adpr-1, mab-20, Y71G12B.23, tln-1, Y71G12B.2, Y71G12B.32, emr-1, spe-48, spgt-1, phb-1, rpl-27A, Y37E3.27, pcyt-2.1, Y37E3.20, Y37E3.29, Y39G10AL.1, Y39G10AR.11,
F32B5.7, rpl-10a, Y71F9AL.9, Y71F9AL.19, Y71F9AL.20, Y71F9AL.8, parp-1, Y54E10BL.3, nhr-64, zip-4, edc-4, W05F2.9, Y47G6A.5, larp-5, azin-1, gclm-1, akir-1, met-1, scpl-3, Y47D9A.1, Y47D9A.7, pdp-1, ZK973.8, eif-3.H, C41D11.3,
rnf-145, nrd-1, eaf-1, T04D1.2, linc-91, rpl-41.2, mes-3, mat-1, prp-31, pfkb-1.1, mtm-1, F55A12.5, F55A12.16, F55A12.13, tom-1, stam-1, let-391, ari-1.3, ari-1.1, cuti-1, ncbp-1, rbx-2, K06A5.10, ipgm-1, try-6,
T23B3.1, gpc-2, F08B6.6, C37A2.8, dpf-3, plin-1, let-522, T28F4.7, C26C6.12, C26C6.13, D2030.2, aex-1, T23G11.7, F27D4.4, F27D4.7, nsf-1, taf-5, F30F8.5, spr-4, T28B8.1, kin-10, T19A6.1, F10D11.2, idha-1, F43G9.16,
fer-1, cdk-8, tlf-1, sup-17, DY3.11, DY3.12, F36A2.7, syx-7, 21ur-14332, C31H5.4, nduf-7, pyk-1, ent-6, skr-1, stl-1, sacm-1L, tspo-1, cel-1, npp-14, K02A11.6, K02A11.9, K10C3.4, K10C3.9, K10C3.10, nhr-49,
T23H4.t1, ncs-2, nubp-1, dao-5, aha-1, C25A1.15, ced-12, tag-353, F25D7.9, F25D7.11, pab-1, ubc-25, pash-1, B0511.12, kbp-5, ndua-13, B0205.8, B0205.12, hxk-2, pes-2.2, aat-9, spe-9, C17D12.5, dhhc-7, pcmd-1,
F58D5.12, ksr-2, C15C6.3, sygl-1, K11D2.4, pri-2, W02D9.2, atp-1, mcrs-1, 21ur-12279, par-6, vps-25, car-1, F08A8.8, F22G12.t1, snr-2, W08E3.4, C01A2.1, W05H12.2, Y87G2A.22, atg-4.1, gpi-1, W09C5.1, cox-4, W09C5.9,
Y6B3B.9, scpr-1, gpap-1, ccct-1, ndx-4, Y37H9A.5, W09G3.6, C37A5.7, ZK849.1, apg-1, tcab-1, Y105E8A.20, bath-40, dus-2, gid-1, K05C4.7, uev-1, ZK909.3, set-10, fbxc-54, F23F1.5, scc-2, D1069.3, W08F4.5, rfip-2,
alg-2, T07D3.12, W09B6.4, emc-2, alkb-1, D2062.4, D2062.5, pinn-1, ncap-1, C16A11.7, H20J04.4, tbck-1, fbxb-88, R05F9.9, vps-24, eif-1, ify-1, rpl-22, dsh-2, C34F11.10, C34F11.11, prdx-2, rfgp-2, C17G10.11, rfip-1,
C30B5.2, rbmx-2, F13H8.2, efr-3, egl-27, C04A2.16, msra-1, R07G3.14, alfa-1, K02C4.5, M110.3, zyg-9, D2085.7, sec-5, pir-1, gldi-3, scp-1, mop-25.2, nos-3, Y53C12B.1, gsox-1, cap-2, gmps-1, tceb-3, F33A8.11,
lir-3, rsp-1, rsp-2, aars-1, rga-1, gtf-2E2, F54D5.7, F54D5.19, dna-2, patr-1, cyn-16, nadk-2, Y57A10A.14, polg-1, pqn-87, Y57A10A.37, Y57A10A.38, Y57A10A.39, Y57A10B.7, ceh-100, Y38E10A.24, Y38E10A.t1, Y38E10A.31, vps-2, tiar-2,
Y46G5A.18, Y46G5A.47, F18A11.8, F18A11.10, F18A11.11, F42G4.7, Y48C3A.18, tbc-14, pqn-27, E01G4.3, drr-1, lin-38, phdh-1, rpoa-1, kqt-3, Y54G9A.8, F08G2.4, F08G2.12, F08G2.13, ndub-8, citk-1, agl-1, pfs-2, kbp-3, nurf-1,
C01G12.9, Y54E2A.4, W01D2.3, W01D2.7, W01D2.9, nhr-80, mrpl-40, F54C4.4, gei-4, Y55B1AR.2, cyn-6, rps-29, snt-2, B0412.6, F23H11.5, bra-2, pnpt-1, chin-1, BE0003N10.6, rab-18, kbp-4, par-2, smr-1, Y119D3B.14, Y119D3B.t1,
Y119D3B.24, fbxa-37, Y82E9BR.t1, pvf-1, rexd-1, B0524.4, B0524.2, B0524.5, R155.7, R155.8, Y54F10BM.3, gip-1, H14E04.2, cic-1, mrpl-30, W04B5.2, E02H9.3, apb-1, zmp-2, slc-30A9, tufm-1, Y71H2AM.29, H05C05.1, H06I04.3, Y53G8B.3,
mir-76, nduf-9, mir-4936, Y53G8AM.8, Y53G8AR.8, Y53G8AR.10, ral-1, phf-15, clpf-1, F59A2.5, brc-1, C36E8.10, lars-1, dcn-1, H38K22.8, M88.10, idhg-1, T23F11.7, T23F11.10, F26A1.1, tmem-131, pcf-11, linc-2, F54D8.7, moc-6,
mog-3, sorf-2, disl-2, T24G10.2, F48E8.8, R02F2.5, F56D2.5, madf-11, C05D2.14, rps-12, ska-3, F54E7.10, rpl-23, ida-1, B0244.14, R12B2.9, R12B2.10, hpo-10, dpff-1, ubq-1, nfm-1, F42A10.11, F42A10.9, rpn-2, C23G10.7,
isw-1, F28F5.6, F28F5.11, sma-3, let-711, fubl-2, dpy-31, acbp-4, F56C9.10, cuc-1, F54H12.10, lin-36, F44B9.11, prp-8, unc-116, hadb-1, B0303.4, K02D10.1, prx-19, mir-238, mir-90, K01F9.7, ZK643.2, ZK643.5, pir-2,
spk-1, rheb-1, baf-1, ZK1098.3, unc-16, ZK1098.13, ced-7, riok-3, ZK632.15, cnx-1, ZK632.16, ZK632.10, K11H3.t1, K11H3.t2, K11H3.9, K11H3.11, dhhc-4, ZK757.7, alx-1, K03H1.18, K03H1.19, gtf-2H3, ham-3, cnk-1, unc-69,
ostf-4, rab-30, Y45F3A.9, Y39A1A.2, W09D10.5, dkc-1, K01G5.11, K01G5.12, tasp-1, sbsp-1, vps-50, zig-5, W09D6.4, linc-76, elo-8, Y47D3A.32, teg-1, Y41C4A.29, Y41C4A.31, C18D11.3, ccf-1, trap-4, Y56A3A.28, arx-3, Y75B8A.7,
his-72, wht-9, Y49E10.10, tat-1, cccp-1, gldi-8, cox-5A, unc-25, bckd-1A, ubq-2, gly-5, mmad-1, T12D8.5, set-16, drr-2, cyn-2, cox-6C, grld-1, F29C4.9, pat-6, garr-1, F56B3.2, lem-4, lep-2, Y55F3AM.9,
cec-2, C50A2.5, C50A2.6, C09E9.1, col-104, F58F6.t1, clp-6, hxk-3, set-23, nhr-92, nhr-287, Y41D4B.30, pugs-4, ccm-2, shq-1, Y48A5A.3, C23H5.12, famp-1, M70.5, Y38F2AL.11, Y38F2AL.8, Y38F2AL.10, Y38F2AL.12, tftc-1, eri-5,
Y38F2AR.10, vamp-7, Y69A2AR.32, Y69A2AR.t2, Y69A2AR.41, egrh-3, Y94H6A.5, ubc-8, Y54G2A.18, Y54G2A.68, Y54G2A.69, zip-11, M57.2, nstp-6, Y37E11AL.2, M02B7.7, bris-1, rnp-2, tald-1, chat-1, R08C7.19, R08C7.11, R08C7.16, M01H9.4, M01H9.8,
M01H9.9, ZK185.3, ubc-9, eor-1, T08B6.4, swsn-6, perm-3, ZK616.62, ZK616.8, C55C3.3, nhr-46, lntl-1, 21ur-4276, 21ur-9408, sup-36, T05A12.3, T05A12.4, 21ur-6864, 21ur-13155, B0478.25, cyn-12, cap-1, nhr-8, arp-11, npp-27,
Y42H9AR.4, pmk-3, daf-31, nucl-1, K07H8.14, F42A9.17, F21D5.7, C33D9.13, T28C6.8, D1046.16, cfim-2, D1046.t1, D1046.6, D1046.11, F23B2.7, F49C12.12, vha-17, F56D5.4, amph-1, nhr-34, uba-1, pyp-1, K04D7.8, K04D7.10, unc-43,
K11E8.7, egl-21, C02F4.9, C02F4.10, R09H10.3, rbm-22, dnc-1, lsm-7, mogs-1, F13H10.8, fkb-1, F36H1.13, M7.15, dnj-1, B0035.15, B0035.19, F22B3.16, F22B3.17, sms-1, par-5, M117.3, M117.11, M117.12, bre-5, spt-5,
lex-1, eri-12, 21ur-15547, 21ur-7439, prcc-1, C39E9.12, Y67H2A.9, W02A2.9, dcap-2, iscu-1, icap-1, dnbp-1, 21ur-4553, 21ur-9514, 21ur-8995, 21ur-15269, 21ur-10291, 21ur-14646, 21ur-5629, 21ur-2256, 21ur-1891, 21ur-6759, 21ur-7052, 21ur-5591, 21ur-9109,
Y41E3.8, hrpu-1, Y41E3.459, gtf-2H4, Y73F8A.26, ari-1.4, 21ur-2237, 21ur-13994, 21ur-10205, 21ur-6721, 21ur-11966, 21ur-7423, 21ur-944, 21ur-15210, 21ur-8889, 21ur-10547, 21ur-14492, Y105C5B.9, Y105C5B.1415, 21ur-5575, Y10G11A.1, rho-1, mel-46, lsy-13, arf-6,
Y116A8C.9, rom-4, itsn-1, uaf-2, ceh-88, B0348.10, B0348.8, cul-3, phf-10, nhr-212, nhr-90, srh-2, sti-1, Y50D4C.12, pei-2, unc-60, F53E2.2, C38C3.3, nhr-256, ZK697.16, F53E10.6, Y45G12B.2, lhgd-1, ugt-64, nhr-57,
Y45G5AM.9, hpo-18, unc-62, sut-2, tam-1, penr-1, pgph-3, pcm-1, C10F3.16, cpi-2, K08B12.10, gad-1, erfa-1, mdh-1, snb-1, T19F4.3, T19F4.5, T19F4.6, K11C4.8, Y57E12AL.1, Y57E12AL.6, kxd-1, C13F10.6, C13F10.8, ets-6,
Y97E10C.1, xpo-1, ZK742.8, F26D11.16, abhd-12, Y97E10AL.4, ech-3, air-1, cogc-6, W02D7.6, spas-1, try-5, K07B1.7, F36D4.11, rgef-1, sta-2, F58E6.17, C08B6.15, C51E3.11, C51E3.12, chpf-1, pap-1, F29F11.7, F29F11.8, F29F11.9,
F29F11.15, F29F11.21, erfa-3, math-33, pqn-70, tmed-10, cnb-1, F55C10.8, bir-1, linc-153, kup-1, pold-1, pqn-53, R07B7.8, ogdh-2, ttr-22, rad-50, slfl-5, T04H1.11, T04H1.13, W04D2.4, rbm-25, scyl-1, B0365.10, F57B1.9,
frm-10, gut-2, eea-1, letm-1, F20G2.2, aip-1, ddx-17, 21ur-15491, C30G7.3, fib-1, mut-15, C25D7.9, C25D7.17, C25D7.18, linc-108, pptr-1, ZK228.4, ints-5, Y17D7C.3, Y80D3A.8, Y39B6A.43, gtf-2F2, Y39B6A.34, Y39B6A.30, Y39B6A.t10,
Y39B6A.81, Y43F8C.t3, Y43F8C.7, mrps-28, ani-3, fars-2, dhs-24, ttx-1, F31D4.2, M02E1.1, B0310.7, B0310.9, attf-5, vps-45, 21ur-15445, ife-4, zfp-3, W05H7.1, T26C11.9, vha-15, mir-74, T24D8.14, T24D8.16, hid-1, T03G6.5,
T03G6.6, C09B7.2, T14G11.1, F52E4.5, pccb-1, mai-1, sorf-1, mir-271, C04F6.8, R11G1.2, T19D2.10, ZK470.2, taf-11.1, R160.8, F25F6.t1, F25F6.3, F25F6.4, aps-2, nhr-35, ZC8.6, sek-3, hst-6, rga-8, Y34B4A.15, sft-4,
F13D11.7, F13D11.9, F13D11.13, F13D11.22, dct-11, W06B11.8, klp-13, W05H9.4, cdf-1, K11G12.6, asg-2, glr-6, C18A11.t2, C18A11.13, C18A11.1, C17H11.6, K02A6.3, sec-16A.2, R04E5.9, F19C6.9, F19C6.11, cbs-1, unc-115, F44A6.4, bet-2,
plpp-1.3, W04G3.5, hst-2, T04F8.2, nfya-1, set-6, F57G12.2, F57G12.5, F57G12.15, F57G12.7, F57G12.8, F57G12.10, F42F12.4, F19H6.t1, T18D3.1, T18D3.9, F11C1.1, vwa-8, F17H10.t1, F17H10.8, mir-54, mir-55, F09A5.11, F09A5.15, mob-2,
skr-21, unc-84, pix-1, alg-1, F48F7.6, F28H6.4, idhb-1, K04C1.2, H01A20.2, H01A20.5, tap-1, bltp-3B, eor-2, F33C8.9, atrn-1, F33C8.6, atf-4, T04C10.11, acd-3, F20D1.3, rbg-1, C18B12.4, C18B12.9, C18B12.14, fbxa-97,
H40L08.3, dhhc-1, blos-8, zipt-7.2, H13N06.9, slc-25A21, sdc-1, aak-2, acdh-7, C16H3.3, rcor-1, csk-1, mtm-10, Y48G1C.13, imb-3, taf-4, R119.5, 21ur-8411, Y65B4BL.7, Y65B4BM.2, vps-20, Y65B4A.7, Y18H1A.2, pif-1, Y95B8A.6,
pde-6, him-19, madf-6, C54G6.8, Y34D9A.3, Y48G8AR.8, Y92H12BL.1, Y92H12BM.1, Y92H12BR.7, Y92H12BR.2, acs-16, dyb-1, aatf-1, rml-5, Y71G12B.27, pghm-1, egl-30, tag-96, tub-2, Y71G12A.5, eif-2gamma, Y39G10AR.16, nekl-1, ubxn-1, tipn-1,
inx-19, eif-3.I, abtm-1, Y23H5B.2, K07A3.4, K07A3.5, Y23H5A.10, Y23H5A.11, spe-47, cars-2, F32B5.6, Y71F9B.1, sop-3, W10C8.13, W10C8.16, Y71F9AL.21, Y71F9AL.10, Y54E10BR.2, rpb-7, pign-1, ztf-23, arx-7, lpd-6, dscc-1, fog-1,
rnp-6, rde-10, jmjc-1, ric-19, pmlr-1, unc-11, ubr-1, unc-108, F53F10.6, hcp-4, sls-2.4, R12E2.18, ppw-1, cdc-6, acin-1, bet-1, pqn-24, rps-10, 21ur-11631, D1007.22, ubr-4, rpl-4, B0041.9, F21F3.6, him-1,
mzt-1, vha-16, erm-1, F48C1.3, ppk-1, F55A12.12, F55A12.14, atp-3, F27C1.2, F27C1.16, F27C1.17, F59A3.7, F59A3.14, pup-3, ubl-5, F46F11.1, oxy-5, lin-35, vps-51, C34G6.9, C34G6.11, csn-2, mbd-2, nmrk-1, T09B4.4,
ech-1.2, C10G11.6, K04F10.1, R10A10.1, snt-4, bag-1, F48A9.4, nekl-2, F08B6.1, calu-2, smg-1, haps-1, T10B11.5, ubql-1, VF15C11L.1, VF15C11L.2, kin-14, unc-14, C01H6.8, asic-2, T28F4.3, T28F4.4, T28F4.8, dcp-66, H15M21.1,
wdr-23, R11A5.6, T22C1.11, T22C1.17, mei-1, abts-1, ngp-1, F02E9.1, lin-28, F02E9.7, serr-1, phip-1, rps-15, F36A2.9, tgs-1, linc-80, hgo-1, sls-2.6, sls-2.7, W06D4.3, rad-54.L, snx-3, W10D5.5, eef-2, F16A11.13,
pabp-2, rsl-24D1, ikb-1, C16C2.4, C16C2.7, C16C2.8, F26E4.7, F26E4.17, K10C3.13, epg-8, T24D1.6, sys-1, F10G8.10, rbm-12, Y106G6D.5, tag-72, C25A1.1, nlp-4, exos-3, tli-1, rplp-0, mafr-1, eif-3.E, lonp-1, B0205.9,
impt-1, Y52B11A.3, sri-5, cdk-9, pes-2.1, wbp-4, Y53H1C.5, Y53H1C.6, Y53H1C.7, Y53H1C.11, ego-2, F32B4.1, phm-2, F15D3.t1, F11A6.10, F11A6.14, dnj-27, wve-1, R06C1.4, hrpr-1, clp-3, C15C6.t1, C15C6.5, C15C6.2, popl-4,
T27F6.6, Y18D10A.4, nhx-8, fkb-2, tba-2, C47B2.9, smu-1, F22G12.4, M01E5.4, T04D3.8, tads-1, W05H12.4, spr-5, ndx-8, Y87G2A.1, vps-28, maea-1, W09G3.8, mir-2218.1, 21ur-15386, rps-6, usp-3, Y71A12B.30, Y71A12B.31, Y71A12B.21,
ZK849.6, dnj-12, ubc-16, F21F12.2, F33H2.3, F23F1.4, T25D3.4, T25D3.6, B0432.10, clc-31, C24H12.4, dnsn-1, T07D3.9, fbxc-33, T13B5.10, eri-3, lin-42, F47F6.13, F47F6.15, Y57G7A.5, srz-63, vig-1, 21ur-13751, Y51H7C.7, Y51H7BM.2,
F07E5.5, Y59C2A.3, F54A3.10, F54A3.6, F42G2.7, mir-72, linc-8, usp-39, lgc-28, sri-61, K08A2.2, lido-12, B0454.18, Y25C1A.8, sri-54, ZC239.16, srh-297, C17F4.2, fbxc-50, F39E9.10, F14D2.15, 21ur-8285, col-71, Y49F6B.2, linc-71,
fbxb-99, Y52E8A.2, pfd-2, ntl-2.1, bpnt-1, F35D11.4, coa-3, hmg-11, clec-140, acs-11, dnj-9, pgm-1, try-1, T27F7.8, C04G6.11, crh-2, C34F11.18, vhp-1, ndx-6, F07F6.8, cdc-14, mdt-26, K05F1.6, F10C1.t1, ehs-1,
F59G1.13, egl-44, F28B12.6, B0034.15, mir-60, C32D5.15, set-4, lgg-1, C32D5.11, toe-2, icd-1, C56C10.14, C56C10.15, dnj-8, epg-5, F31E8.9, tbc-6, pmp-2, bath-44, F35D2.16, lin-26, B0495.9, B0228.1, B0228.6, B0228.7,
snpc-1.1, cki-2, T09A5.18, vha-4, T01H3.5, rev-1, 21ur-15116, ufd-2, ltd-1, K02C4.7, ctns-1, dab-1, pyr-1, eif-2Bepsilon, piga-1, mak-1, K08F8.13, F07H5.3, F07H5.4, F07H5.5, T21B10.3, sec-62, ndub-3, C18E9.9, F37B12.1,
F37B12.10, rpl-32, dnj-23, 21ur-13301, jun-1, T24H10.11, dpl-1, gst-13, wdfy-2, csa-1, ugt-58, mrpl-53, sqv-8, wee-1.3, 21ur-12807, cyp-13A2, aakg-5, nlt-1, 21ur-14218, bath-38, F52H3.11, atad-3, clpp-1, vha-9, C07E3.15,
lin-56, myrf-1, F59B10.7, pro-1, R166.10, C06A1.3, ccm-3, D2089.8, cdl-1, cyn-4, copz-1, let-858, sdhd-1, ilkp-1, anr-35, T06D8.11, T06D8.13, T06D8.17, C47G2.15, cisd-1, din-1, ZK20.9, gpb-1, npp-3, top-2,
mir-45, ZK930.13, nosr-1, ippk-1, Y57A10A.2, Y57A10A.13, rsr-2, tag-276, btb-14, sre-25, pes-10, gsy-1, sup-6, F58G1.11, F58G1.12, spe-18, btf-1, romo-1, mac-1, mir-2215, mir-4929, ndua-7, gst-20, fbxa-167, mig-14,
mcd-1, W02B8.11, W02B8.12, W02B8.13, Y39G8B.1, sre-47, F01D5.7, lem-2, xrn-1, bkip-1, K09E4.4, algn-3, Y48B6A.16, men-1, Y48B6A.23, imb-2, mes-2, mir-5595, smg-8, eif-3.B, rpl-37.1, nhr-61, Y53F4B.9, Y53F4B.11, arp-1,
Y53F4B.54, Y53F4B.56, spsb-1, Y46E12BL.11, Y46E12BL.2, mxl-2, ubc-20, gsto-3, T19C3.4, tag-267, tag-266, zip-2, zer-1, Y92C3A.4, Y119D3B.21, pes-4, Y119D3B.10, Y82E9BR.3, Y82E9BR.27, Y82E9BR.30, lelo-2, snf-6, Y67D2.2, sms-3, Y22D7AL.6,
Y22D7AL.t3, Y22D7AL.t4, Y22D7AL.17, cht-4, Y39A3CL.3, Y39A3CL.4, rps-15A, polh-1, mboa-6, Y39A3B.8, Y48G9A.9, ppk-2, C39B5.6, T20H9.6, 21ur-11898, 21ur-10824, phf-5, rbc-2, Y54F10AM.15, Y71H2B.4, pho-9, swsn-3, cox-6B, Y71H2AM.20, tbcc-1,
R10F2.6, H05C05.4, Y55D5A.1, cutl-25, 21ur-15022, H06I04.10, rps-27A, H06I04.9, ccep-135, Y53G8B.t5, Y53G8B.t7, R148.3, R148.t3, Y53G8AR.9, C56G7.t1, C56G7.4, elmd-1, npp-9, golg-4, C34C12.9, M01F1.4, mrpl-35, C32A3.7, rilp-1, C32A3.5,
C46F11.5, C46F11.7, C46F11.8, cyn-9, alkb-8, acy-3, T24A11.7, T24A11.8, mtm-3, T24A11.5, tif-1A, C36E8.11, E03A3.11, kin-19, wht-3, C16C10.4, rnf-121, R10E4.1, mcm-5, R10E4.11, evl-14, cdk-12, srpr-1.2, R07E5.6, mpc-1,
F17C8.12, F17C8.13, C35D10.1, C26E6.13, C26E6.14, C27F2.9, srpr-2.2, R144.16, vtip-1, alh-1, cox-6A, T10F2.2, hira-1, toc-1, daf-41, D1044.11, D1044.13, hach-1, nmad-1, arf-1, sma-4, W04D12.1, nop-1, nono-1, C18F10.7,
txdc-9, mrps-17, mel-32, T26A5.6, rbf-1, rfl-1, F11H8.6, rpl-36, rps-14, epg-4, rps-21, 21ur-10581, 21ur-7304, hmg-4, T20B12.3, ncl-1, ZK112.14, ZK686.2, egl-45, kcmf-1, fahd-1, ZK688.5, ZK688.7, let-754, npr-17,
cit-1.1, cit-1.2, K06H7.2, C50C3.15, F10E9.13, F10E9.11, fli-1, B0303.7, B0303.14, pdhk-2, ugtp-1, mtss-1, F44E2.3, mir-80, unc-32, ZK637.19, grl-25, ZK643.11, ZK643.13, R08D7.8, F02A9.7, sod-4, hcp-3, 21ur-9360, hlh-11,
ubc-7, C07A9.9, T05G5.14, T05G5.16, T05G5.5, ZK632.9, gpdh-2, cbp-3, F40F12.9, F40F12.3, F40F12.8, K03H1.13, ekl-6, Y70G10A.3, T07A5.1, hat-1, atx-2, D2045.9, taf-11.3, urm-1, unc-49, T21C12.12, lron-10, Y39A1A.21, Y39A1A.22,
W09D10.4, smap-1, oxi-1, unc-119, cut-6, M142.5, Y48A6B.3, mecr-2, Y47D3A.5, rsks-1, mcm-10, bed-2, Y47D3B.24, psme-3, gly-8, crh-1, Y41C4A.30, Y41C4A.22, elb-1, Y41C4A.11, Y41C4A.23, Y56A3A.22, Y75B8A.52, gex-4, gphr-1,
Y75B8A.18, sls-2.8, Y75B8A.23, Y75B8A.49, zip-1, Y75B8A.32, Y49E10.36, scav-3, Y49E10.21, Y111B2A.32, Y111B2A.33, aakg-1, gtf-2A2, pqn-80, Y37D8A.16, rbm-7, Y39E4A.1, frg-1, ZK1010.5, ZK1010.6, col-97, snf-7, Y39E4B.6, F56A8.3, cpf-2,
npp-18, Y43F4B.10, ant-1.1, T27E9.2, abcf-2, aldo-1, lit-1, rml-1, intk-1, Y38C1AA.1, R02D3.8, pqbp-1.1, pxmp-4, kgb-1, T07A9.12, 21ur-12468, eri-1, mrpl-55, F56A11.6, C18H7.12, inx-18, rpl-15, K11H12.8, F41A4.t1, F41A4.3,
mrpl-2, F56B3.4, Y55F3BR.9, Y55F3BR.17, plx-1, rbm-39, atg-3, C50A2.t2, F38A1.8, F53H1.3, rpc-11, clp-7, nhr-122, nhr-146, rps-28, Y41D4A.4, Y41D4A.6, egl-4, F52C12.2, ulp-3, nssp-37, Y76B12C.6, C54E4.8, C54E4.10, hrpu-2,
fnip-2, M70.7, M70.12, mksr-2, nsy-4, ppgn-1, Y38F2AR.19, C45G7.11, C45G7.12, mdf-2, nduv-3, Y94H6A.3, Y94H6A.12, Y94H6A.7, ubxn-2, clec-80, ubc-13, eel-1, Y67D8C.16, Y67D8A.6, W08E12.7, hrpa-1, mai-2, dyf-3, pdhb-1,
C04C3.9, tsg-101, Y37E11B.2, Y37E11B.1, madf-9, Y37E11AM.3, nape-2, 21ur-14903, F37C4.4, W02C12.4, hlh-30, F35F11.4, F49F1.12, tsen-34, ama-1, F55F10.1, ell-1, Y24D9A.14, Y24D9A.13, htz-1, wapl-1, jmjd-1.2, F29B9.11, timm-17B.1, nhr-104,
21ur-10967, 21ur-10792, C09B9.2, best-6, C09B9.7, snpn-1, C02B10.4, 21ur-2121, W03F8.4, 21ur-14434, 21ur-11588, 21ur-6536, 21ur-11230, ZK616.61, T11F8.5, 21ur-1993, 21ur-4758, 21ur-1635, 21ur-14155, C55C3.6, 21ur-3089, 21ur-9519, 21ur-11193, 21ur-3828, 21ur-11417,
F44E8.43, F44E8.44, 21ur-15008, sams-3, C06E7.4, dhhc-13, 21ur-2287, 21ur-12502, 21ur-10146, 21ur-14598, cpi-1, 21ur-6515, csp-2, 21ur-14472, blos-2, try-3, C43G2.t1, C43G2.30, 21ur-7676, 21ur-6496, C43G2.25, C43G2.26, C43G2.27, lin-45, 21ur-10091,
21ur-13040, 21ur-14312, 21ur-8870, C05B10.15, C05B10.19, C05B10.21, trxr-1, hecd-1, srlf-7, C42D4.17, plc-4, R05G6.4, plp-1, imp-3, ric-3, mir-83, C06A6.9, ntl-4, czw-1, F20D12.12, mcm-3AP, C26B2.12, 21ur-14570, sph-1, mir-4920,
pmk-2, hgrs-1, C07G1.14, cks-1, Y59H11AR.6, cdh-5, snrp-3, F21D5.5, rad-54.L2, C53B4.3, bre-1, pigc-1, daf-15, copb-2, F38E11.25, elo-1, F56H11.8, F56H11.11, F56H11.2, 21ur-8796, K07F5.21, W01B6.8, 21ur-14258, gta-1, Y43C5B.3,
sir-2.1, hars-1, Y69E1A.15, enpl-1, swsn-4, pfd-1, F01G4.6, C08F8.13, cpt-2, R07H5.13, R07H5.14, znf-207, wht-2, C10C6.13, H21P03.8, H21P03.6, H21P03.7, thum-3, pold-2, F40F11.3, F40F11.6, Y24F12A.1, ragc-1, mars-1, ZK792.1,
mob-1, C29E6.13, fat-6, ZK829.13, ZK829.7, T12G3.2, F11A10.5, F35G2.1, F35G2.11, ppm-1.H, 21ur-13227, ccr-4, ZC518.8, dpm-3, Y55D9A.2, T23F6.3, pin-2, col-132, C39E9.19, rpl-12, tag-115, JC8.15, Y67H2A.2, micu-1, rab-19,
tbc-9, 21ur-6587, 21ur-13222, Y45F10C.6, C08F11.16, 21ur-168, 21ur-7831, T23G4.2, 21ur-3987, 21ur-5024, 21ur-1894, 21ur-3314, 21ur-4078, 21ur-789, 21ur-6576, 21ur-12930, 21ur-10560, tlp-1, 21ur-14590, F52D4.1, 21ur-6874, rpl-29, ccar-1, 21ur-175, 21ur-2240,
21ur-8062, 21ur-7697, 21ur-12015, 21ur-10681, 21ur-14594, 21ur-13971, 21ur-8966, 21ur-2263, 21ur-2747, 21ur-13491, 21ur-11169, Y57G11C.33, Y57G11C.3, mrps-7, arl-8, nuo-3, Y57G11C.1147, sec-61.A, 21ur-2599, 21ur-14718, 21ur-10250, 21ur-9510, 21ur-11836, 21ur-6681, 21ur-10296,
21ur-4914, 21ur-7809, 21ur-6973, 21ur-4159, 21ur-6403, 21ur-13502, 21ur-10306, 21ur-5592, 21ur-4897, 21ur-4011, 21ur-7832, best-21, 21ur-591, 21ur-4942, 21ur-4498, 21ur-549, 21ur-5058, 21ur-4961, 21ur-13170, 21ur-10282, 21ur-12910, 21ur-10076, 21ur-7369, tbx-39, 21ur-12755,
tbx-40, 21ur-4344, 21ur-15275, 21ur-12391, 21ur-9859, 21ur-3147, 21ur-982, 21ur-14511, 21ur-9475, 21ur-3150, 21ur-4203, 21ur-4901, 21ur-192, 21ur-10970, 21ur-9230, Y73F8A.1160, Y73F8A.1162, 21ur-252, Y105C5A.1, 21ur-5353, 21ur-7705, 21ur-8936, 21ur-4785, 21ur-3785, 21ur-5832,
21ur-12127, 21ur-10617, 21ur-8973, 21ur-7071, 21ur-8271, 21ur-9245, Y105C5A.1268, Y105C5A.1272, 21ur-5038, 21ur-5523, 21ur-12995, 21ur-6784, 21ur-9843, skr-10, 21ur-4229, 21ur-3372, 21ur-353, 21ur-9679, 21ur-8605, 21ur-14222, 21ur-4330, 21ur-2832, 21ur-13471, 21ur-7975, Y105C5B.19,
21ur-8660, 21ur-6651, 21ur-9052, 21ur-8056, 21ur-6387, 21ur-12604, 21ur-11545, dlc-4, 21ur-202, 21ur-4415, 21ur-5993, 21ur-7711, 21ur-7372, 21ur-11406, Y51H4A.939, gtsf-1, rom-3, dct-13, 21ur-5014, 21ur-15398, rps-27, W03F9.9, F33E11.3, atg-9, nhr-131,
icl-1, C05E4.16, trm-2A, rab-1, C39F7.7, Y75B7AL.5, rga-4, nhr-178, T10B5.3, hil-6, nhr-86, ckb-4, F59D6.1, F59D6.10, F59D6.11, str-40, Y73C8B.3, Y73C8B.9, arrd-20, pygl-1, T22F3.t1, T22F3.t4, F59B1.8, gid-7, Y45G5AM.7,
rft-2, F54D11.4, Y61A9LA.10, pmt-2, F39G3.3, hir-1, C24G6.11, C18C4.7, gcst-1, F26F12.4, F26F12.12, F26F12.14, C10F3.15, crt-1, Y38A10A.8, Y38A10A.10, cwf-19L1, W06H8.9, W06H8.10, W06H8.6, W06H8.12, W06H8.13, W06H8.14, W06H8.17, dmd-7,
K08B12.6, K08B12.8, mrck-1, F31F7.8, F31F7.1, hpo-19, lec-10, ubh-1, dpy-11, F46E10.13, T10H9.10, nhr-42, nhr-135, C13F10.7, fkb-3, C05C8.10, cyp-33A1, srr-10, rpl-39, fau-1, C26F1.13, C26F1.14, txt-5, C37C3.12, C37C3.1,
Y97E10AR.1, D1014.4, srp-7, timp-1, F52E1.14, F52E1.15, F52E1.16, B0507.2, H14N18.6, nhr-143, F44A2.5, F44A2.9, tos-1, trpp-4, his-35, his-41, rtfo-1, fshr-1, C27H6.12, T06E8.6, nhr-12, ZK856.7, K07C5.13, nol-56, K07C5.11,
F22E12.9, F22E12.10, F22E12.12, F25D1.10, F25D1.11, ttr-23, T28B11.7, T28B11.22, D1054.5, spp-16, F32D8.17, eef-1G, ctf-4, pptr-2, C13G3.6, C13G3.8, pak-2, C03E10.8, F57B7.9, F38B7.2, nhr-68, H12C20.7, F35B12.10, F35B12.12, syx-5,
F55A11.1, pyc-1, adh-1, cyl-1, nhr-154, rskd-1, cdr-6, F28C1.14, F45D3.10, F45D3.3, F45D3.15, grl-23, E02A10.8, F56H9.2, T16G1.18, C34B4.2, C34B4.4, C50B6.3, srx-125, C50B8.4, tag-65, ccz-1, F53C11.5, sel-10, T08G5.11,
T08G5.18, vps-39, atfs-1, nxf-1, C15H11.11, dhs-22, rike-1, R11H6.2, unc-112, oig-3, ret-1, W06A7.6, unc-76, C01G10.9, C01G10.10, C01G10.7, ahsa-1, cyn-3, cyb-3, pqn-71, T23F1.t1, T23F1.t2, T23F1.8, T23F1.9, nhr-151,
rpl-38, F21A3.4, F28F8.7, haf-3, F57A10.2, nhr-50, T13F3.6, W08G11.3, F13A7.1, F13A7.14, F36D3.1, T25E12.16, C38D9.2, fbxa-193, fbxa-108, srh-32, C06H5.9, E01B7.2, Y59A8B.24, Y59A8B.8, C14A6.7, C14A6.14, Y51A2A.5, srj-26, ZK262.16,
ZK262.18, ZK262.19, Y51A2D.21, Y17D7C.8, emb-4, nol-53, Y39B6A.84, Y39B6A.78, nhr-145, Y39B6A.13, Y39B6A.74, hot-2, fbxb-62, fbxb-61, fbxb-63, C43D7.8, C43D7.11, Y43F8C.5, Y43F8C.13, dcs-1, Y113G7A.13, Y113G7C.1, calf-1, B0250.15, W01F3.2,
F38A6.4, hif-1, tpan-1, sbt-1, num-1, amx-3, acs-12, Y35H6.3, Y73B3A.26, Y73B3A.27, elk-2, ife-2, dve-1, B0310.10, B0310.12, rund-1, irk-2, F56F10.2, tbc-11, pifk-1B, sec-22, stau-1, vpat-1, snx-1, F07G6.3,
Y59E1B.t2, Y59E1B.5, Y40A1A.2, F53B1.2, mir-73, T24D8.11, gid-2, rabr-1, F52H2.13, immt-1, T14G11.6, C14A11.6, kin-29, B0410.3, sec-3, C15C7.10, pfut-1, ZK377.7, ckc-1, tag-52, F47B7.12, F35A5.8, F35A5.9, K03C7.11, ttr-48,
C16B8.t2, C16B8.t3, C16B8.8, hrg-1, clh-4, vha-12, W01H2.11, W01H2.8, C52B9.4, dpy-23, tmyb-1, pdi-2, C07A12.19, dnj-14, glit-1, DL2.1, DL2.2, rpl-23A.1, M03F4.6, M03F4.12, M03F4.13, C42D8.t1, C42D8.14, apl-1, C31H2.6,
C31H2.10, C31H2.7, C31H2.13, Y34B4A.2, pfn-2, soc-3, F14D12.10, F14D12.11, C41G11.18, C41G11.20, F46G11.t1, F46G11.t2, F46G11.11, F46G11.14, F13D11.4, puf-9, W06B11.7, W06B11.9, F49E10.12, C15H9.5, C15H9.4, kynu-1, mtp-18, lro-1, T10E10.11,
lmp-1, fah-1, sgca-1, dhs-28, sid-5, F46H5.7, unc-18, ZK154.6, ZK154.8, eef-1A.2, R03G5.8, C14F5.10, C14F5.11, sem-5, 21ur-13424, K07E3.4, C02B8.6, K01A12.t1, K01A12.t2, K01A12.t4, K01A12.t5, K01A12.5, K01A12.9, K09E2.2, K09E2.3,
M02D8.3, chup-1, C28G1.2, sec-15, C28G1.t1, C28G1.8, C28G1.9, oga-1, fln-2, C23F12.7, B0272.3, memb-1, ZK899.t1, ZK899.9, ZK899.10, F34H10.t1, F34H10.7, T14B1.1, T09B9.4, lec-8, phf-34, C17G1.12, ZC506.1, ZC373.5, erd-2.1,
fipr-21, F41E7.18, git-1, syd-2, F59F5.9, M79.11, M79.14, C05A9.2, lpr-4, apt-9, prx-12, pek-1, igeg-2, hpo-34, sdc-2, selt-1.1, C40H5.t1, C40H5.13, rsd-3, T24D3.2, tsct-1, lep-5, C02B4.13, C52G5.5, C52G5.9,
T14G8.5, F11C1.7, C53C7.t1, C53C7.t2, F17H10.1, snx-17, F48C11.6, skr-19, hpl-1, nhr-32, C04A11.t1, ekl-5, K02B9.7, K02B9.8, K02B9.6, K02B9.9, syx-2, tbc-19, lgc-25, R03E1.t1, R03E1.t2, R03E1.5, sym-4, sym-1, F54E4.11,
F54E4.14, sucl-1, F42D1.8, F42D1.11, tatn-1, F42D1.7, F42D1.13, flwr-1, tbc-1, F20D1.13, F20D1.15, ergi-2, H40L08.2, H40L08.9, H40L08.6, H40L08.7, H40L08.8, mlt-9, F09B12.8, ucr-2.2, Y15E3A.5, Y15E3A.8, Y15E3A.13, nfki-1, C33A11.2,
psa-3, gob-1, suox-1, rab-14, F09C8.2, F09C8.5, sur-7, C06G1.t1, tag-343, mbl-1, K02H8.5, lido-3, rab-6.2, C53C11.2, fubl-3, slc-17.1, ZK54.3, nhr-1
